# positive regulation of signaling

Organism: Macaca mulatta
Source: Gene Ontology annotations
Aspect: biological process
Further genes annotated only to more specific terms: 1262
Evidence codes: IEA electronic annotation

Any process that activates, maintains or increases the frequency, rate or extent of a signaling process.

Genes annotated directly: involved in, IEA (6):
- HTR6 (5-hydroxytryptamine receptor 6)
- PRKD2 (protein kinase D2)
- ERBB4 (erb-b2 receptor tyrosine kinase 4)
- PRKD1 (protein kinase D1)
- HDAC6 (histone deacetylase 6)
- ERBB2 (erb-b2 receptor tyrosine kinase 2)

Identifier: GO:0023056
Synonyms: positive regulation of signalling process
Parent terms: is a regulation of signaling; is a positive regulation of biological process
Regulates: positively regulates signaling
Child terms with annotated genes: positive regulation of receptor recycling (9); positive regulation of signal transduction (1156); positive regulation of hormone secretion (67); positive regulation of synaptic transmission (69); positive regulation of Wnt protein secretion (3)
